HDAC1 (Homo sapiens): relations recorded in curated interaction databases (part 2 of 2)

HDAC1 interacts with NONO (BioGRID) [PMID 17452459, 18439917, 21566083]; NOTCH1 (IntAct/BioGRID) [PMID 23022380]; NPAT (BioGRID) [PMID 34709266]; NPM1 (IntAct/BioGRID) [PMID 17318229, 23898169]; NR0B2 (IntAct/DIP/BioGRID) [PMID 15835920, 17895379, 21262773, 21566081]; NR1D2 (BioGRID) [PMID 9611234, 17996965]; NR2C1 (BioGRID) [PMID 21670149]; NR2C2 (BioGRID) [PMID 21670149, 30463901]; NR2E1 (BioGRID) [PMID 18391013]; NR2E3 (HPRD) [PMID 17255935]; NR2F2 (BioGRID/HPRD) [PMID 10704340]; NR3C1 (BioGRID) [PMID 15826950, 16762839, 21127047, 22863883]; NR4A1 (BioGRID) [PMID 33087562]; NR5A1 (IntAct) [PMID 24635384]; NRIP1 (BioGRID/HPRD) [PMID 11006275, 15060175]; NSD2 (BioGRID) [PMID 16197452, 18156491, 18172012, 22972034]; NUCKS1 (BioGRID) [PMID 35831314]; NUDCD1 (IntAct/BioGRID) [PMID 29021621, 35831314]; NUDT21 (BioGRID) [PMID 17172643]; NUP107 (BioGRID) [PMID 34709266]; NUP214 (BioGRID) [PMID 34709266]; NUP50 (IntAct/BioGRID) [PMID 30021884]; NUP54 (BioGRID) [PMID 16651408]; NUP88 (BioGRID) [PMID 34709266]; NUP98 (BioGRID) [PMID 16651408].
HDAC1 interacts with NUPR1 (BioGRID) [PMID 32780723]; NXF1 (BioGRID) [PMID 34709266]; OBI1 (BioGRID) [PMID 34709266]; OGT (BioGRID) [PMID 32994395, 34709266, 35831314]; OLFM4 (HPRD) [PMID 18206970]; OSTM1 (BIND) [PMID 15674334]; OVOL1 (BioGRID) [PMID 17311813]; OVOL2 (BioGRID) [PMID 30542118, 35896951]; PAAF1 (BioGRID) [PMID 22863883]; PADI4 (BioGRID) [PMID 19581286]; PALB2 (BioGRID) [PMID 34709266]; PAPOLA (BioGRID) [PMID 17172643]; PARK7 (IntAct/BioGRID) [PMID 20127688]; PARP1 (BioGRID/HPRD) [PMID 16204234, 17158748, 19470756, 20596014, 34079125]; PARP2 (IntAct/BioGRID) [PMID 26496610]; PAX3 (BioGRID) [PMID 16787918]; PBK (BIND) [PMID 15674334]; PBX1 (BioGRID) [PMID 11046157, 35271311]; PC (BioGRID) [PMID 34709266]; PCCA (BioGRID) [PMID 34709266]; PCCB (BioGRID) [PMID 34709266]; PCGF6 (IntAct/BioGRID) [PMID 22325352, 27705803, 28514442, 33961781]; PCM1 (BioGRID) [PMID 34709266]; PCNA (BioGRID/HPRD) [PMID 11929879, 14988403]; PCNT (IntAct/BioGRID) [PMID 26949739, 34709266].
HDAC1 interacts with PDCD5 (IntAct/BioGRID) [PMID 31980649]; PDCL3 (IntAct/BioGRID) [PMID 31980649]; PDE10A (BIND) [PMID 15674334]; PDLIM5 (BioGRID) [PMID 35831314]; PENK (BIND) [PMID 15674334]; PEX10 (IntAct/BioGRID) [PMID 26496610]; PEX14 (HPRD) [PMID 11863372]; PFDN1 (IntAct/BioGRID) [PMID 24981860, 31980649]; PFDN2 (IntAct/BioGRID) [PMID 23752268, 24981860]; PFDN4 (IntAct/BioGRID) [PMID 31980649]; PFDN5 (IntAct/BioGRID) [PMID 11585818, 23752268, 24981860, 31980649]; PFDN6 (IntAct/BioGRID) [PMID 23752268, 24981860]; PGBD3 (BioGRID) [PMID 26496610]; PGRMC1 (BioGRID) [PMID 31067491]; PHB1 (BioGRID/HPRD) [PMID 12466959, 14637159, 16964284, 17932104, 27025967]; PHB2 (BioGRID/HPRD) [PMID 15140878, 15173318, 24051437]; PHF1 (BioGRID) [PMID 23273982, 29846670]; PHF12 (IntAct/BioGRID/HPRD) [PMID 11390640, 23752268, 26496610, 26841866, 28514442, 33961781 and 1 more]; PHF14 (IntAct/BioGRID/HPRD) [PMID 17158748, 26496610, 35271311]; PHF20L1 (IntAct/BioGRID) [PMID 26186194, 28514442]; PHF21A (IntAct/DIP/BioGRID) [PMID 12032298, 15325272, 17687328, 23752268, 26496610, 28514442 and 3 more]; PHF21B (IntAct/BioGRID) [PMID 24981860, 28514442, 33961781]; PHF23 (BioGRID) [PMID 35271311]; PHF6 (BioGRID) [PMID 22720776]; PHLPP1 (IntAct/BioGRID) [PMID 26496610].
HDAC1 interacts with PIAS3 (HPRD) [PMID 14691252]; PIAS4 (BioGRID/HPRD) [PMID 12904571, 14981544]; PIK3CA (IntAct/BioGRID) [PMID 26496610]; PIMREG (IntAct/DIP) [PMID 18757745]; PIN1 (BioGRID) [PMID 26344197]; PITX2 (BioGRID/HPRD) [PMID 12464179]; PLAGL1 (BioGRID) [PMID 18644983]; PLEC (BioGRID) [PMID 34709266]; PLEKHA4 (BioGRID) [PMID 31091453]; PLEKHA5 (BioGRID) [PMID 34709266]; PLEKHG7 (IntAct/BioGRID) [PMID 30021884]; PLRG1 (IntAct/BioGRID) [PMID 26949739]; PML (BioGRID/HPRD) [PMID 11259576, 11430826, 18644863, 23563092, 23898169, 25812002]; POLD3 (BioGRID) [PMID 21670149]; POLH (BioGRID) [PMID 34709266]; POLR1E (BioGRID) [PMID 34079125]; POLR1G (BioGRID) [PMID 34079125]; POLR3A (BioGRID) [PMID 26344197]; POLRMT (BioGRID) [PMID 34709266]; POMK (IntAct/BioGRID) [PMID 32707033]; POPDC2 (BIND) [PMID 15619633, 15688037]; POU2F1 (BioGRID) [PMID 19617623]; PPARD (BioGRID/HPRD) [PMID 11867749, 18037904]; PPARG (BioGRID) [PMID 16407282, 21151932]; PPFIA1 (BioGRID) [PMID 34709266].
HDAC1 interacts with PPM1E (BioGRID) [PMID 35831314]; PPM1F (BioGRID) [PMID 34709266]; PPP1CA (BioGRID) [PMID 16186112, 17008050]; PPP1CC (BioGRID) [PMID 12567184, 14670976, 19070599, 30344098]; PPP2R1A (BioGRID) [PMID 17540176, 35831314]; PPP2R1B (IntAct/BioGRID/HPRD) [PMID 17540176]; PPP2R2A (BioGRID) [PMID 35831314]; PPP4R1 (BioGRID) [PMID 35831314]; PPP4R3A (BioGRID) [PMID 21423269]; PPP6R1 (BioGRID) [PMID 34709266]; PPP6R3 (BioGRID) [PMID 9885572, 35831314]; PRDM1 (BioGRID) [PMID 19124609, 22733990]; PRDM16 (BioGRID) [PMID 30462309]; PRDM4 (BioGRID) [PMID 15051733]; PRDM5 (IntAct/BioGRID) [PMID 17636019]; PRDM6 (BioGRID) [PMID 16537907]; PRICKLE4 (BIND) [PMID 15674334]; PRKACA (BioGRID) [PMID 11327722, 12082111]; PRKAR2A (IntAct/BioGRID) [PMID 26949739]; PRKAR2B (IntAct/BioGRID) [PMID 26949739]; PRKG1 (BioGRID) [PMID 12082111]; PRKN (BioGRID) [PMID 35256949, 35509820]; PRMT1 (BioGRID) [PMID 34619150, 34728620, 35831314]; PRMT3 (BioGRID) [PMID 35831314]; PRMT5 (BioGRID/HPRD) [PMID 17158748, 35831314].
HDAC1 interacts with PRPF19 (IntAct/BioGRID) [PMID 31980649]; PRRG4 (IntAct/BioGRID) [PMID 21988832]; PSCA (BIND) [PMID 15674334]; PSMA5 (BioGRID) [PMID 34831298]; PSMC1 (BioGRID) [PMID 35831314]; PSMC2 (BioGRID) [PMID 35831314]; PSMC3 (BioGRID) [PMID 35831314]; PSMC6 (BioGRID) [PMID 35831314]; PSMD1 (BioGRID) [PMID 35831314]; PSMD10 (BioGRID) [PMID 35831314]; PSMD11 (BioGRID) [PMID 35831314]; PSMD2 (BioGRID) [PMID 35831314]; PTMA (BioGRID/HPRD) [PMID 12634383]; PTOV1 (IntAct/BioGRID) [PMID 24684754, 27173435]; PTPN13 (BioGRID) [PMID 34709266]; PTPRG (BIND) [PMID 15619633, 15688037]; PVT1 (BIND) [PMID 15674334]; PWWP2A (IntAct/BioGRID) [PMID 23752268, 26496610, 28514442, 33961781, 35271311]; PWWP2B (IntAct/BioGRID) [PMID 28514442, 33961781]; PXK (BIND) [PMID 15619633, 15688037]; PXN (BioGRID) [PMID 34709266]; PYCR3 (BioGRID) [PMID 34709266]; RAB3GAP2 (BioGRID) [PMID 34709266]; RABEP1 (BioGRID) [PMID 34709266]; RABEP2 (BioGRID) [PMID 22863883].
HDAC1 interacts with RABGAP1 (BioGRID) [PMID 34709266]; RAD21 (BioGRID) [PMID 35831314]; RAD50 (BioGRID) [PMID 34709266]; RAD51 (BioGRID) [PMID 34709266]; RAD9A (BioGRID/HPRD) [PMID 10846170]; RAF1 (IntAct/BioGRID) [PMID 34709266, 37045861]; RAI1 (BioGRID) [PMID 35271311]; RAI14 (BioGRID) [PMID 34709266]; RALBP1 (IntAct/BioGRID) [PMID 26496610]; RAN (BioGRID/HPRD) [PMID 17158748, 35831314]; RANBP2 (BioGRID) [PMID 34709266]; RANBP9 (BioGRID) [PMID 34383978, 35833506]; RAP1A (BioGRID/HPRD) [PMID 15207703]; RAPGEF6 (BioGRID) [PMID 34709266]; RAPH1 (BioGRID) [PMID 34709266]; RARA (BioGRID) [PMID 17318229, 23898169]; RARB (BIND) [PMID 15619633, 15688037]; RB1 (BIND/IntAct/DIP/BioGRID/HPRD) [PMID 9468139, 9468140, 9491888, 9724731, 9988677, 10228159 and 30 more]; RB1CC1 (IntAct/BioGRID) [PMID 31980649, 34709266]; RBBP4 (BIND/IntAct/DIP/BioGRID/HPRD) [PMID 9150133, 9150135, 9520398, 9790534, 9885572, 10220385 and 40 more]; RBBP5 (BioGRID) [PMID 35831314]; RBBP7 (IntAct/DIP/BioGRID/HPRD) [PMID 9150135, 9790534, 9885572, 10444591, 10471499, 11102443 and 25 more]; RBBP8 (BioGRID) [PMID 34709266]; RBL1 (DIP/BioGRID/HPRD) [PMID 9724731, 10490602, 17255935]; RBL2 (DIP/BioGRID/HPRD) [PMID 7760804, 9724731, 9858615, 10969803, 11319226, 12789259].
HDAC1 interacts with RBM11 (BioGRID) [PMID 34709266]; RBM15 (BioGRID) [PMID 34709266]; RBM20 (BioGRID) [PMID 34709266]; RBM25 (BioGRID) [PMID 35831314]; RBM39 (BioGRID) [PMID 28302793]; RBMS3 (BIND) [PMID 15619633, 15688037]; RBP1 (HPRD) [PMID 11118440, 15451426]; RBPJ (BioGRID/HPRD) [PMID 9694793, 10364319, 35831314, 36129980]; RBSN (BIND) [PMID 15619633, 15688037]; RBX1 (BioGRID) [PMID 34026424]; RCC1 (HPRD) [PMID 17158748]; RCN2 (IntAct/BioGRID) [PMID 31980649]; RCOR1 (IntAct/DIP/BioGRID/HPRD) [PMID 11102443, 11171972, 11602581, 12032298, 12192000, 15897453 and 17 more]; RCOR2 (IntAct/BioGRID) [PMID 23752268, 28514442, 33961781, 34709266]; RCOR3 (IntAct/BioGRID) [PMID 21258344, 23752268, 26496610, 28514442, 33961781, 34709266 and 2 more]; RECQL4 (BioGRID) [PMID 29229926]; RELA (IntAct/BioGRID/HPRD) [PMID 11564889, 11931769, 12419806, 15192014, 16291753, 16325585 and 9 more]; REPIN1 (BioGRID) [PMID 16540471]; RERE (IntAct/BioGRID) [PMID 16481466, 17150957, 23752268, 26496610, 28514442, 33961781]; REST (DIP/BioGRID) [PMID 10491605, 17468742, 17939992, 18806873]; RET (BioGRID) [PMID 34709266]; RFC1 (BioGRID/HPRD) [PMID 12045192]; RFC4 (HPRD) [PMID 12045192]; RFX1 (IntAct/BioGRID) [PMID 16464847, 17630394, 27173435]; RFX3 (IntAct/BioGRID) [PMID 27173435].
HDAC1 interacts with RING1 (IntAct/DIP/BioGRID) [PMID 17468742, 26496610, 28514442]; RIOK1 (BIND/BioGRID) [PMID 15674334, 29384474]; RLF (BioGRID) [PMID 34709266]; RNF113A (BioGRID) [PMID 35819319]; RNF123 (BioGRID) [PMID 29676528]; RNF138 (BioGRID) [PMID 27195665]; RNF157 (BioGRID) [PMID 28655764, 36263220]; RNF2 (DIP/BioGRID) [PMID 17468742, 21179169, 22325352, 24457600, 35933409]; RNF20 (BioGRID) [PMID 35831314]; RNF40 (BioGRID) [PMID 34709266]; RNGTT (BIND) [PMID 15674334]; RO60 (BioGRID) [PMID 35831314]; RORC (BioGRID) [PMID 26549310]; RPAP3 (BioGRID) [PMID 34709266]; RPL23A (BIND) [PMID 15619633, 15688037]; RPL38 (BioGRID) [PMID 34709266]; RPL39 (BIND) [PMID 15674334]; RPS11 (BioGRID) [PMID 34709266]; RPS19 (BioGRID) [PMID 35831314]; RPS27A (IntAct/BioGRID) [PMID 31980649]; RPS27L (BioGRID) [PMID 34709266]; RREB1 (IntAct/BioGRID) [PMID 23752268, 26496610, 28514442, 33961781, 34709266, 35271311 and 1 more]; RRM2B (BIND) [PMID 15674334]; RTCB (IntAct/BioGRID) [PMID 27173435]; RUFY1 (BioGRID) [PMID 34709266].
HDAC1 interacts with RUNX1 (DIP/BioGRID) [PMID 16652147, 19497860, 21059642, 22498736, 26598521]; RUNX1T1 (BIND/IntAct/BioGRID/HPRD) [PMID 9819405, 11533236, 15333839, 17389244, 25241761]; RUNX2 (BioGRID) [PMID 16728531, 21972143, 22393235]; RUNX3 (BioGRID/HPRD) [PMID 15138260]; RUVBL1 (BioGRID) [PMID 35831314]; RUVBL2 (BIND/BioGRID/HPRD) [PMID 15829968, 16699503, 19433865, 20603076, 35831314]; RYBP (IntAct/BioGRID) [PMID 28514442]; S100PBP (BioGRID) [PMID 34709266]; SALL1 (BioGRID/HPRD) [PMID 11836251, 33961781, 34709266, 35271311]; SALL4 (BioGRID) [PMID 33961781]; SAMSN1 (BioGRID) [PMID 20478393]; SAP130 (IntAct/BioGRID) [PMID 9885572, 12724404, 23752268, 26496610, 28514442, 33961781 and 2 more]; SAP18 (IntAct/BioGRID/HPRD) [PMID 9150135, 35831314]; SAP30 (IntAct/BioGRID/HPRD) [PMID 9150135, 9651585, 9790534, 9885572, 10444591, 11013263 and 17 more]; SAP30L (IntAct/BioGRID) [PMID 16820529, 23752268, 28514442, 33961781, 35271311]; SATB1 (BioGRID/HPRD) [PMID 12374985, 15713622, 16630892, 34709266]; SATB2 (BioGRID) [PMID 18333962, 34709266, 35271311]; SCARA5 (BIND) [PMID 15674334]; SCHIP1 (BIND) [PMID 15619633, 15688037]; SEC23IP (BioGRID) [PMID 34709266]; SEC63 (BIND) [PMID 15674334]; SENP1 (BioGRID/HPRD) [PMID 15199155]; SERPINB5 (BioGRID) [PMID 16049007, 16982778]; SETDB1 (IntAct/BioGRID/HPRD) [PMID 12398767, 16682412, 29084956]; SF3A1 (BioGRID) [PMID 22863883].
HDAC1 interacts with SF3B2 (BioGRID) [PMID 35831314]; SFMBT1 (IntAct/BioGRID) [PMID 27705803, 28514442, 33961781, 34709266]; SFPQ (BioGRID) [PMID 16731528, 19339282, 21106524, 21566083]; SGK1 (BIND) [PMID 15674334]; SHCBP1 (BioGRID) [PMID 35831314]; SHQ1 (BIND) [PMID 15619633, 15688037]; SHTN1 (BioGRID) [PMID 34709266]; SIN3A (BIND/IntAct/DIP/BioGRID/HPRD) [PMID 9150134, 9520398, 9790534, 9804427, 9885572, 10220385 and 48 more]; SIN3B (IntAct/BioGRID/HPRD) [PMID 10357820, 10444591, 11102443, 11909966, 11959842, 12670868 and 10 more]; SINHCAF (IntAct/BioGRID) [PMID 22865885, 23752268, 26496610, 28514442, 33961781, 35271311]; SIRT1 (BioGRID) [PMID 31502386, 34163012]; SIRT6 (BioGRID) [PMID 24169447]; SKA3 (BioGRID) [PMID 34709266]; SKI (IntAct) [PMID 10049357]; SKIL (BioGRID) [PMID 10049357]; SLC16A1 (BioGRID) [PMID 34709266]; SLC25A3 (IntAct/BioGRID) [PMID 31980649]; SLC25A5 (IntAct/BioGRID) [PMID 31980649]; SLC25A6 (IntAct/BioGRID) [PMID 31980649]; SLC39A7 (IntAct/BioGRID) [PMID 31980649]; SLFN11 (BioGRID) [PMID 33863777]; SMAD1 (BioGRID) [PMID 14699069]; SMAD2 (BioGRID/HPRD) [PMID 10199400, 11226163, 14699069, 31130994, 35831314]; SMAD3 (BioGRID) [PMID 10575014, 11306568, 35831314]; SMAD4 (BioGRID) [PMID 14699069, 31130994].
HDAC1 interacts with SMAD5 (BioGRID) [PMID 14699069]; SMAD7 (BioGRID) [PMID 15831498, 15831516]; SMARCA2 (IntAct/BioGRID/HPRD) [PMID 11238380, 12453419, 17255939, 22439931, 26496610, 35831314]; SMARCA4 (IntAct/BioGRID/HPRD) [PMID 10944117, 11784859, 12192000, 17255939, 19081374, 20596014 and 1 more]; SMARCA5 (BioGRID) [PMID 22939629, 26344197, 35831314]; SMARCAD1 (BioGRID) [PMID 21549307]; SMARCB1 (BioGRID) [PMID 11238380, 35831314]; SMARCC1 (BioGRID/HPRD) [PMID 11784859, 17255939, 22939629, 35831314]; SMARCC2 (IntAct/BioGRID) [PMID 12192000, 35831314]; SMARCD1 (BioGRID) [PMID 22939629]; SMARCD2 (BioGRID) [PMID 35831314]; SMARCE1 (IntAct/BioGRID) [PMID 12192000, 35271311, 35831314]; SMC1A (BioGRID) [PMID 35831314]; SMC2 (BioGRID) [PMID 35831314]; SMC3 (BioGRID) [PMID 35831314]; SMC4 (BioGRID) [PMID 20585571, 35831314]; SMN1 (IntAct/BioGRID) [PMID 26949739]; SMN2 (IntAct/BioGRID) [PMID 26949739]; SNAI1 (IntAct/BioGRID) [PMID 14673164, 20562920, 21685935, 23011797, 25314079, 26794444 and 1 more]; SNAI2 (BioGRID) [PMID 14673164, 23011797, 30612578]; SNAI3 (BioGRID) [PMID 14673164]; SNRNP70 (BioGRID) [PMID 35831314]; SNRPD2 (BioGRID) [PMID 35831314]; SNW1 (IntAct) [PMID 20467437]; SNX3 (BIND) [PMID 15674334].
HDAC1 interacts with SNX9 (IntAct/BioGRID) [PMID 26496610]; SOX2 (BioGRID) [PMID 21532573, 30442713, 34732716]; SOX6 (BioGRID) [PMID 17412698]; SOX8 (BioGRID) [PMID 34709266]; SP1 (IntAct/DIP/BioGRID/HPRD) [PMID 10409740, 11517158, 11896613, 12091390, 12176973, 12200149 and 23 more]; SP3 (BioGRID/HPRD) [PMID 11517158, 12176973, 12200149, 16734381, 17548428, 17906119]; SPAG5 (BioGRID) [PMID 34709266]; SPAG9 (BioGRID) [PMID 35831314]; SPDL1 (BioGRID) [PMID 34709266]; SPEN (BioGRID/HPRD) [PMID 11331609]; SPI1 (BioGRID/HPRD) [PMID 11593411, 14647463, 16331260]; SPON2 (HPRD) [PMID 12198165]; SPTAN1 (BioGRID) [PMID 35831314]; SQSTM1 (BioGRID) [PMID 34709266]; SRPRA (IntAct/BioGRID) [PMID 26496610]; SRRT (BioGRID) [PMID 35831314]; SS18 (BioGRID) [PMID 22439931]; SSBP2 (DIP) [PMID 19497860]; SSBP3 (DIP) [PMID 19497860]; SSR1 (IntAct/BioGRID) [PMID 31980649]; SSR3 (BIND) [PMID 15619633, 15688037]; SSX2 (BioGRID) [PMID 22439931]; SSX2B (BioGRID) [PMID 22439931]; STAG1 (BioGRID) [PMID 35831314]; STAG2 (BioGRID) [PMID 35831314].
HDAC1 interacts with STAR (BIND) [PMID 15674334]; STAT1 (BioGRID) [PMID 16481475]; STAT2 (HPRD) [PMID 14645718]; STAT3 (BIND/IntAct/BioGRID/HPRD) [PMID 15653507, 15870198, 16285960, 22116549, 22750444]; STAT5A (BioGRID) [PMID 12574125]; STAU1 (BioGRID) [PMID 30948266]; STIP1 (BioGRID) [PMID 33239621]; STK24 (BioGRID) [PMID 35831314]; STRAP (BioGRID) [PMID 25483064, 35831314]; SUDS3 (IntAct/BioGRID/HPRD) [PMID 11909966, 12724404, 23752268, 26186194, 26496610, 26949739 and 4 more]; SUMO2 (BioGRID) [PMID 19394292]; SUPT16H (BioGRID) [PMID 888800000289]; SUV39H1 (IntAct/BioGRID/HPRD) [PMID 7760804, 11788710, 12711603, 12789259]; SUZ12 (IntAct/BioGRID) [PMID 22439931, 24457600, 26344197]; SYK (BioGRID) [PMID 16288017]; SYMPK (BioGRID) [PMID 35831314]; SYNE1 (BioGRID) [PMID 26949739]; SYNE2 (IntAct/BioGRID) [PMID 26949739]; SYNJ1 (BioGRID) [PMID 34709266]; TAB2 (BioGRID) [PMID 12150997]; TACC3 (BioGRID) [PMID 34709266]; TADA2A (BioGRID) [PMID 20508642, 34709266]; TADA3 (BIND) [PMID 15619633, 15688037]; TAF1 (BioGRID) [PMID 34709266]; TAF1B (BioGRID) [PMID 15136563].
HDAC1 interacts with TAF6 (BioGRID) [PMID 12453419, 35831314]; TAF6L (IntAct/BioGRID) [PMID 27173435]; TAL1 (IntAct/DIP/BioGRID/HPRD) [PMID 10688671, 16407974, 19497860]; TANGO6 (BioGRID) [PMID 34709266]; TASOR (BioGRID) [PMID 34709266]; TAX1BP1 (BioGRID) [PMID 33545068]; TBC1D15 (BioGRID) [PMID 34709266]; TBC1D32 (IntAct/BioGRID) [PMID 27173435, 32060556]; TBC1D4 (BioGRID) [PMID 34709266]; TBK1 (BioGRID) [PMID 34709266]; TBL1X (BioGRID) [PMID 34709266]; TBL1XR1 (IntAct/BioGRID) [PMID 23752268, 35831314]; TBL3 (HPRD) [PMID 17255935]; TBP (BioGRID) [PMID 11313951]; TBX3 (BioGRID) [PMID 18245468]; TCF12 (DIP) [PMID 19497860]; TCF20 (IntAct/BioGRID) [PMID 26496610, 35271311]; TCF3 (DIP) [PMID 19497860]; TCP1 (IntAct/BioGRID) [PMID 20585571, 26496610, 28514442, 31980649, 33961781, 35271311]; TET1 (BioGRID) [PMID 34709266]; TFAP4 (IntAct/BioGRID) [PMID 19505873]; TFCP2 (BioGRID) [PMID 11884454]; TFDP1 (IntAct/DIP/BioGRID) [PMID 17468742, 27705803, 28514442, 33961781]; TFEB (BIND) [PMID 15674334]; TFF1 (BIND) [PMID 15870696].
HDAC1 interacts with TFF2 (BIND) [PMID 15870696]; TFF3 (BIND) [PMID 15870696]; TGFBR1 (BIND) [PMID 15761153]; TGFBR2 (BIND) [PMID 15619633, 15688037]; TGIF1 (BioGRID/HPRD) [PMID 10995736, 11226163, 11427533, 11682623]; TGIF2 (BioGRID/HPRD) [PMID 11427533]; TGIF2LX (BioGRID) [PMID 33961781]; THAP11 (BioGRID) [PMID 18585351]; THOC5 (BioGRID) [PMID 35831314]; THRB (HPRD) [PMID 10944117]; TIMM13 (IntAct/BioGRID) [PMID 26496610]; TIPARP (BioGRID) [PMID 35439318]; TLE1 (IntAct/BioGRID) [PMID 19101520, 22439931]; TLE3 (IntAct/BioGRID) [PMID 21666599, 26344197]; TLE4 (BioGRID) [PMID 11266540]; TLN1 (IntAct/BioGRID) [PMID 31980649]; TM4SF4 (BIND) [PMID 15619633, 15688037]; TMEM33 (IntAct/BioGRID) [PMID 31980649]; TMEM54 (BioGRID) [PMID 22982681]; TMF1 (BioGRID) [PMID 34709266]; TNF (BIND) [PMID 15674334]; TNFAIP3 (BIND) [PMID 15674334]; TNFRSF10B (BIND) [PMID 15674334]; TNIP1 (BioGRID) [PMID 29058807, 34709266]; TNKS1BP1 (BioGRID) [PMID 34709266].
HDAC1 interacts with TNPO2 (BioGRID) [PMID 35831314]; TNPO3 (BioGRID) [PMID 35831314]; TNRC18 (IntAct/BioGRID) [PMID 23752268, 26496610, 28514442, 33961781]; TNRC6A (BioGRID) [PMID 34709266]; TNRC6B (BioGRID) [PMID 34709266]; TOP1 (HPRD) [PMID 17158748]; TOP2A (BioGRID/HPRD) [PMID 11062478, 11136718]; TOP2B (BioGRID/HPRD) [PMID 11062478, 11136718]; TOPBP1 (BIND) [PMID 15619633, 15688037]; TOX4 (BioGRID) [PMID 34709266]; TP53 (IntAct/DIP/BioGRID/HPRD) [PMID 10521394, 10777477, 11099047, 11313951, 12426395, 14976551 and 14 more]; TP53BP2 (BioGRID) [PMID 34709266]; TP53INP1 (BIND) [PMID 15674334]; TP73 (BioGRID) [PMID 15454570, 17353261]; TPD52L1 (IntAct/BioGRID/HPRD) [PMID 16169070]; TPGS1 (BioGRID) [PMID 34709266]; TPM1 (BioGRID) [PMID 35831314]; TPR (BioGRID) [PMID 34709266]; TRAK1 (IntAct/BioGRID) [PMID 26496610]; TRERF1 (BIND/IntAct/BioGRID) [PMID 15674334, 21258344, 23752268, 26496610, 28514442, 33961781]; TREX1 (BIND) [PMID 15619633, 15688037]; TRIM21 (BioGRID) [PMID 20585571]; TRIM24 (IntAct/DIP) [PMID 21531907]; TRIM27 (BioGRID/HPRD) [PMID 14530259, 19351825]; TRIM28 (DIP/BioGRID) [PMID 21531907, 21669397, 22863883, 23060449, 32068487, 35831314].
HDAC1 interacts with TRIM33 (DIP) [PMID 21531907]; TRIM55 (BIND) [PMID 15674334]; TRIM67 (BioGRID) [PMID 36215168]; TRMT61A (IntAct/BioGRID) [PMID 23752268]; TRPM7 (IntAct/BioGRID) [PMID 26496610]; TRPS1 (IntAct/BioGRID) [PMID 26496610, 34709266, 35271311]; TSC22D3 (BioGRID) [PMID 20124407]; TSHZ3 (BioGRID) [PMID 34709266]; TSR1 (BioGRID) [PMID 35831314]; TTC27 (BioGRID) [PMID 34709266]; TTC28 (BioGRID) [PMID 34709266]; TTC4 (BioGRID) [PMID 35831314]; TUBA1B (BioGRID) [PMID 35831314]; TUBB (IntAct/BioGRID) [PMID 31980649]; TUBB3 (IntAct/BioGRID) [PMID 31980649]; TUBB4B (IntAct/BioGRID) [PMID 31980649]; TUBB6 (IntAct/BioGRID) [PMID 31980649]; TWIST1 (IntAct) [PMID 21983900, 22056872]; TXNIP (BioGRID/HPRD) [PMID 12821938, 20826751, 29378950]; U2AF2 (BioGRID) [PMID 35831314]; UBASH3B (BioGRID) [PMID 9790534]; UBE2D1 (IntAct) [PMID 16374504]; UBE2I (BioGRID/HPRD) [PMID 11960997, 24068740]; UBE2M (BioGRID) [PMID 28581483]; UBL3 (BioGRID) [PMID 35411049].
HDAC1 interacts with UBQLN4 (BioGRID) [PMID 35271311]; UBR4 (BioGRID) [PMID 34709266]; UBR5 (BioGRID) [PMID 34709266]; UBTF (BioGRID) [PMID 22393235]; UHRF1 (IntAct/BioGRID) [PMID 15361834, 17934516, 19800870, 20037778, 22411829, 31782885]; UHRF2 (IntAct/BioGRID) [PMID 15361834, 21952639, 27114453, 27743347]; ULBP3 (BIND) [PMID 15674334]; UNC45A (BioGRID) [PMID 34709266]; USH2A (BIND) [PMID 15735762]; USO1 (BioGRID) [PMID 34709266]; USP11 (BioGRID) [PMID 31504778]; USP15 (BioGRID) [PMID 35831314]; USP19 (BioGRID) [PMID 27517492]; USP24 (BioGRID) [PMID 34709266]; USP37 (BioGRID) [PMID 26299517]; USP38 (BioGRID) [PMID 31874856]; USP43 (BioGRID) [PMID 30135474]; USP47 (BioGRID) [PMID 35831314]; USP7 (BioGRID) [PMID 31130994]; UTRN (BioGRID) [PMID 34709266, 35831314]; VARS1 (BioGRID) [PMID 35831314]; VAT1 (BioGRID) [PMID 35831314]; VBP1 (IntAct/BioGRID) [PMID 23752268, 24981860, 31980649]; VCPIP1 (BioGRID) [PMID 34709266]; VHL (BIND/BioGRID) [PMID 11641274, 15619633, 15688037, 22286234].
HDAC1 interacts with VIM (BioGRID) [PMID 20585571]; VIRMA (BioGRID) [PMID 29507755]; VPS4B (BioGRID) [PMID 34709266]; VTA1 (BioGRID) [PMID 35831314]; WDR26 (IntAct/BioGRID) [PMID 31980649]; WDR5 (IntAct/BioGRID) [PMID 22689669, 23752268, 26186194, 27705803, 28514442, 33022573 and 4 more]; WDR6 (BioGRID) [PMID 34709266]; WDR76 (BioGRID) [PMID 31353912]; WDR77 (HPRD) [PMID 17158748]; WIZ (IntAct/BioGRID) [PMID 28514442, 33961781, 35271311]; WRN (BioGRID) [PMID 27672210]; WRNIP1 (BIND) [PMID 15674334]; WWOX (IntAct/BioGRID) [PMID 25678599, 34709266]; WWP2 (BioGRID) [PMID 31048545]; XRCC5 (HPRD) [PMID 17158748]; XRCC6 (HPRD) [PMID 17158748]; XRN1 (BioGRID) [PMID 34709266]; XYLT2 (IntAct/BioGRID) [PMID 27173435]; YAF2 (BioGRID) [PMID 33961781]; YAP1 (BioGRID) [PMID 25796446, 27684187]; YEATS2 (BioGRID) [PMID 34709266]; YWHAE (BioGRID) [PMID 23472066]; YY1 (BioGRID) [PMID 9346952, 11940654, 17827154, 18634613]; ZBTB1 (BioGRID) [PMID 34709266]; ZBTB11 (BioGRID) [PMID 34709266].
HDAC1 interacts with ZBTB16 (BIND/IntAct/BioGRID/HPRD) [PMID 9486654, 9627120, 9765306, 11865059, 15467736, 16024608 and 6 more]; ZBTB2 (IntAct/BioGRID) [PMID 23752268, 26496610, 28514442, 33301849, 33961781]; ZBTB21 (BioGRID) [PMID 34709266]; ZBTB33 (BioGRID) [PMID 34709266]; ZBTB43 (IntAct/BioGRID) [PMID 26949739]; ZBTB5 (BioGRID) [PMID 33051058]; ZBTB7A (IntAct/DIP/BioGRID) [PMID 19244234, 23658227, 24514149, 25514493, 26816381, 31444154]; ZBTB9 (BioGRID) [PMID 34709266]; ZCCHC8 (BioGRID) [PMID 34709266]; ZDBF2 (BioGRID) [PMID 34709266]; ZEB1 (BioGRID) [PMID 35271311]; ZEB2 (IntAct/BioGRID) [PMID 18182442, 26028330, 34026424, 34709266, 35271311]; ZFAT (BIND) [PMID 15674334]; ZFHX3 (BioGRID) [PMID 34709266]; ZFHX4 (BioGRID) [PMID 34709266]; ZFP36 (BioGRID) [PMID 19738286]; ZFP64 (IntAct/BioGRID) [PMID 26496610]; ZFPM2 (BioGRID) [PMID 18067919]; ZFYVE1 (IntAct/BioGRID) [PMID 30021884]; ZFYVE16 (BioGRID) [PMID 34709266]; ZGPAT (IntAct/BioGRID) [PMID 19644445, 24116224]; ZGRF1 (BioGRID) [PMID 34709266]; ZHX1 (BioGRID) [PMID 35271311]; ZHX2 (BioGRID) [PMID 35271311]; ZHX3 (BioGRID) [PMID 35271311].
HDAC1 interacts with ZMIZ1 (BioGRID) [PMID 34709266]; ZMIZ2 (BioGRID) [PMID 34709266]; ZMYM2 (IntAct/BioGRID) [PMID 18806873, 23752268, 26496610, 28514442, 32891193, 33961781 and 3 more]; ZMYM3 (IntAct/BioGRID) [PMID 23752268, 26496610, 28242625, 28514442, 33961781, 34709266 and 2 more]; ZMYND11 (BioGRID/HPRD) [PMID 16565076]; ZMYND8 (IntAct/BioGRID) [PMID 23752268, 25593309, 26496610, 26655721, 31753913, 34709266 and 1 more]; ZNF148 (BioGRID) [PMID 17663720]; ZNF217 (IntAct/BioGRID) [PMID 23752268, 26496610, 28514442, 33961781, 34709266, 35271311 and 1 more]; ZNF219 (IntAct/BioGRID) [PMID 26186194, 28514442, 33961781]; ZNF273 (IntAct/BioGRID) [PMID 26496610]; ZNF318 (BioGRID) [PMID 34709266]; ZNF395 (BioGRID) [PMID 17897615]; ZNF423 (BioGRID) [PMID 35271311]; ZNF507 (BioGRID) [PMID 34709266]; ZNF512B (IntAct/BioGRID) [PMID 23752268, 28514442, 33961781]; ZNF516 (IntAct/BioGRID) [PMID 23752268, 28514442, 28947780, 33961781, 34709266, 35271311]; ZNF521 (IntAct/BioGRID) [PMID 23752268, 28514442, 31558698, 33961781]; ZNF536 (BioGRID) [PMID 34709266]; ZNF592 (IntAct/BioGRID) [PMID 23752268, 26496610, 34709266]; ZNF608 (IntAct/BioGRID) [PMID 28514442, 33961781]; ZNF609 (IntAct/BioGRID) [PMID 23752268, 26496610, 35271311]; ZNF638 (BioGRID) [PMID 35831314]; ZNF639 (IntAct/BioGRID) [PMID 28514442]; ZNF687 (IntAct/BioGRID) [PMID 23752268, 26496610, 34709266, 35271311]; ZNF750 (BioGRID) [PMID 25228645].
HDAC1 interacts with ZNF76 (BioGRID/HPRD) [PMID 16337145]; ZNF8 (BioGRID) [PMID 34709266]; ZNF800 (IntAct/BioGRID) [PMID 28514442, 33961781]; ZNF827 (IntAct/DIP/BioGRID) [PMID 23752268, 25150861]; ZRANB1 (BioGRID) [PMID 35944360]; ZZZ3 (BioGRID) [PMID 34709266].
HDAC1 is in a complex with ACTB (CORUM) [PMID 16217013, 17620012]; ACTL6A (CORUM) [PMID 11238380, 11784859, 16217013]; AJUBA (CORUM) [PMID 18805794]; APBB1 (CORUM) [PMID 19343227]; ARID1A (CORUM) [PMID 11238380, 11784859, 16217013]; ARID4A (IntAct/CORUM) [PMID 11238380, 14559996, 14681455, 16387653, 20142042, 24189169 and 1 more]; ARID4B (IntAct/CORUM) [PMID 9702189, 9885572, 11238380, 11283269, 11784859, 12724404 and 6 more]; ASH2L (CORUM) [PMID 12670868]; BANF1 (CORUM) [PMID 17620012]; BANF2 (CORUM) [PMID 17620012]; BANP (CORUM) [PMID 16166625]; BAZ1A (CORUM) [PMID 12198550]; BAZ2A (CORUM) [PMID 16085498]; BCL6 (CORUM) [PMID 15454082]; BRCA1 (CORUM) [PMID 10220405]; BRCA2 (CORUM) [PMID 11207365]; BRMS1 (IntAct/CORUM) [PMID 11238380, 14559996, 14581478, 14681455, 16387653, 20142042 and 2 more]; BRMS1L (IntAct/CORUM) [PMID 11238380, 14559996, 14681455, 16387653, 20142042, 24189169 and 1 more]; CBX4 (CORUM) [PMID 12700765]; CDYL (CORUM) [PMID 12700765]; CHD3 (IntAct/CORUM) [PMID 9804427, 11102443, 12198550, 12453419, 12493763, 14681455 and 7 more]; CHD4 (IntAct/CORUM) [PMID 9790534, 9804427, 10444591, 11099047, 11297506, 11756549 and 13 more]; CPSF2 (CORUM) [PMID 12453419]; CTBP1 (CORUM) [PMID 12700765, 16140033]; CTBP2 (CORUM) [PMID 12700765].
HDAC1 is in a complex with DNMT1 (CORUM) [PMID 10888886, 12789259, 16085498]; DNMT3B (CORUM) [PMID 15148359, 16085498]; DNTTIP1 (IntAct/CORUM) [PMID 14681455, 21258344, 21573134, 25653165, 32591534]; DPF2 (CORUM) [PMID 16217013]; DPY30 (CORUM) [PMID 17620012]; E2F1 (CORUM) [PMID 10888886]; E2F4 (CORUM) [PMID 12789259]; E2F5 (CORUM) [PMID 12789259]; EFTUD2 (CORUM) [PMID 12453419]; EHMT1 (CORUM) [PMID 12700765]; EHMT2 (CORUM) [PMID 12700765]; EMD (CORUM) [PMID 17620012]; EP300 (CORUM) [PMID 12789259]; FOXH1 (CORUM) [PMID 10199400]; GATAD2A (IntAct/CORUM) [PMID 11102443, 14681455, 16428440, 21734722, 23340908, 23791785 and 3 more]; GATAD2B (IntAct/CORUM) [PMID 11297506, 11756549, 14681455, 16217013, 16428440, 21734722 and 5 more]; GFI1 (CORUM) [PMID 18805794]; GSE1 (CORUM) [PMID 12493763, 16079794]; GTF2I (CORUM) [PMID 12493763]; H1-1 (CORUM) [PMID 17620012]; H3C1 (CORUM) [PMID 17620012]; H3C10 (CORUM) [PMID 17620012]; H3C11 (CORUM) [PMID 17620012]; H3C12 (CORUM) [PMID 17620012]; H3C2 (CORUM) [PMID 17620012].
HDAC1 is in a complex with H3C3 (CORUM) [PMID 17620012]; H3C4 (CORUM) [PMID 17620012]; H3C6 (CORUM) [PMID 17620012]; H3C7 (CORUM) [PMID 17620012]; H3C8 (CORUM) [PMID 17620012]; HCFC1 (CORUM) [PMID 12670868]; HDAC2 (IntAct/CORUM) [PMID 9150133, 9150134, 9150135, 9620804, 9651585, 9702189 and 41 more]; HDAC3 (CORUM) [PMID 11013263, 17620012]; HESX1 (CORUM) [PMID 11731482]; HEY2 (CORUM) [PMID 11486045]; HIPK2 (CORUM) [PMID 10559189]; HMG20A (CORUM) [PMID 16140033]; HMG20B (CORUM) [PMID 11171972, 11207365, 12032298, 12493763, 16079794, 16140033]; HNRNPC (CORUM) [PMID 16217013]; HSP90AA1 (CORUM) [PMID 12670868]; HSPA1A (CORUM) [PMID 16140033]; HSPA1B (CORUM) [PMID 16140033]; HSPA4 (CORUM) [PMID 12670868]; HSPA5 (CORUM) [PMID 12670868]; HSPA8 (CORUM) [PMID 12670868]; ING1 (IntAct/CORUM) [PMID 11238380, 11784859, 12015309, 14559996, 14681455, 20142042 and 2 more]; ING2 (IntAct/CORUM) [PMID 11238380, 14559996, 14681455, 16387653, 20142042, 24189169 and 1 more]; KDM1A (CORUM) [PMID 9804427, 11102443, 11171972, 11207365, 12032298, 12453419 and 4 more]; KIF4A (CORUM) [PMID 15148359]; KMT2A (CORUM) [PMID 12453419].
HDAC1 is in a complex with LCOR (CORUM) [PMID 12700765]; LMNB1 (CORUM) [PMID 17620012]; LMO7 (CORUM) [PMID 17620012]; MBD2 (IntAct/CORUM) [PMID 10444591, 11102443, 11297506, 11756549, 12198550, 14681455 and 8 more]; MBD3 (IntAct/CORUM) [PMID 9790534, 10444591, 11099047, 11102443, 11297506, 11756549 and 12 more]; MECP2 (CORUM) [PMID 9620804, 15696166]; MED4 (CORUM) [PMID 17620012]; MIDEAS (IntAct/CORUM) [PMID 14681455, 21258344, 25653165, 32591534]; MTA1 (IntAct/CORUM) [PMID 9804427, 12198550, 12493763, 14681455, 16428440, 21734722 and 5 more]; MTA2 (IntAct/CORUM) [PMID 9790534, 10444591, 11099047, 11102443, 11297506, 11756549 and 14 more]; MTA3 (IntAct/CORUM) [PMID 14681455, 15454082, 16428440, 21734722, 23340908, 23791785 and 3 more]; NCOR1 (CORUM) [PMID 10049357, 11013263]; NCOR2 (CORUM) [PMID 9150137, 9694793, 11013263, 11486045, 11731482]; NKX3-1 (CORUM) [PMID 10559189]; NMI (CORUM) [PMID 17620012]; OGT (IntAct/CORUM) [PMID 11238380, 12670868, 14559996, 14681455, 20142042, 24189169 and 1 more]; PHF21A (CORUM) [PMID 11171972, 11207365, 12032298, 12493763, 16079794, 16140033]; PHF21B (CORUM) [PMID 16140033]; PRMT5 (CORUM) [PMID 11238380]; RAD21 (CORUM) [PMID 12198550]; RAN (CORUM) [PMID 12453419]; RB1 (CORUM) [PMID 9491888, 10778858, 10888886]; RBBP4 (IntAct/CORUM) [PMID 9150133, 9150135, 9651585, 9702189, 9790534, 9804427 and 32 more]; RBBP5 (CORUM) [PMID 12453419]; RBBP7 (IntAct/CORUM) [PMID 9150133, 9150135, 9651585, 9702189, 9790534, 9885572 and 28 more].
HDAC1 is in a complex with RBL1 (CORUM) [PMID 16166625, 17620012]; RBL2 (CORUM) [PMID 12789259, 16166625, 17620012]; RBPJ (CORUM) [PMID 9694793]; RCOR1 (CORUM) [PMID 11102443, 11171972, 11207365, 12032298, 12493763, 12700765 and 3 more]; RCOR3 (CORUM) [PMID 12700765, 16140033]; RREB1 (CORUM) [PMID 12700765, 16140033]; SAP130 (IntAct/CORUM) [PMID 9885572, 11238380, 12724404, 14559996, 14681455, 16387653 and 4 more]; SAP18 (CORUM) [PMID 9150135, 9651585, 11784859, 12453419, 16449650, 17620012]; SAP25 (CORUM) [PMID 16449650]; SAP30 (IntAct/CORUM) [PMID 9150135, 9651585, 9702189, 9885572, 11013263, 11238380 and 13 more]; SAP30L (IntAct) [PMID 11238380, 14559996, 14681455, 20142042, 24189169, 33800128]; SETD1A (CORUM) [PMID 12670868]; SIN3A (IntAct/CORUM) [PMID 9150133, 9150134, 9150135, 9150137, 9620804, 9651585 and 28 more]; SIN3B (IntAct/CORUM) [PMID 11238380, 11731482, 12670868, 14559996, 14581478, 14681455 and 4 more]; SINHCAF (IntAct) [PMID 11238380, 14559996, 14681455, 20142042, 24189169, 33800128]; SKI (CORUM) [PMID 10049357, 10575014, 11752591]; SMAD2 (CORUM) [PMID 10199400, 11752591]; SMAD3 (CORUM) [PMID 10575014, 11752591]; SMAD4 (CORUM) [PMID 10199400, 11752591]; SMARCA2 (CORUM) [PMID 11238380, 12453419, 15696166]; SMARCA4 (CORUM) [PMID 10778858, 11784859, 16217013]; SMARCA5 (CORUM) [PMID 12198550, 12453419, 15148359]; SMARCB1 (CORUM) [PMID 11238380, 11784859, 12453419, 16217013, 17620012]; SMARCC1 (CORUM) [PMID 11238380, 11784859, 12453419, 16217013, 17620012]; SMARCC2 (CORUM) [PMID 11238380, 11784859, 12453419, 16217013, 17620012].
HDAC1 is in a complex with SMARCD1 (CORUM) [PMID 11238380, 11784859]; SMARCD2 (CORUM) [PMID 11238380, 16217013]; SMARCD3 (CORUM) [PMID 11238380]; SMARCE1 (CORUM) [PMID 11238380, 15696166, 16217013]; SMC1A (CORUM) [PMID 12198550]; SMC2 (CORUM) [PMID 15148359]; SMC3 (CORUM) [PMID 12198550]; SMC4 (CORUM) [PMID 15148359]; SP1 (CORUM) [PMID 12670868]; SPI1 (CORUM) [PMID 11593411]; SPTAN1 (CORUM) [PMID 17620012]; STAG1 (CORUM) [PMID 12198550]; STAG2 (CORUM) [PMID 12198550]; SUDS3 (IntAct/CORUM) [PMID 11238380, 12670868, 12724404, 14559996, 14681455, 16387653 and 4 more]; SUV39H1 (CORUM) [PMID 12789259]; SYMPK (CORUM) [PMID 12453419]; TAF1 (CORUM) [PMID 12453419]; TAF12 (CORUM) [PMID 12453419]; TAF6 (CORUM) [PMID 12453419]; TAF9 (CORUM) [PMID 12453419]; TBL1XR1 (CORUM) [PMID 17620012]; TBL1Y (CORUM) [PMID 17620012]; TBP (CORUM) [PMID 12453419]; TET1 (IntAct) [PMID 11238380, 14559996, 14681455, 20142042, 24189169, 33800128]; TGIF1 (CORUM) [PMID 10199400].
HDAC1 is in a complex with TLE1 (CORUM) [PMID 10559189, 11752591]; TRIM28 (CORUM) [PMID 17620012]; TSHZ3 (CORUM) [PMID 19343227]; WDR5 (CORUM) [PMID 12453419, 12670868]; ZEB1 (CORUM) [PMID 12700765]; ZEB2 (CORUM) [PMID 12700765]; ZMYM2 (CORUM) [PMID 12493763, 16079794, 16140033]; ZMYM3 (CORUM) [PMID 12493763]; ZNF217 (CORUM) [PMID 11171972, 12493763, 12700765, 16079794, 16140033]; ZNF516 (CORUM) [PMID 12700765, 16079794]; ZNF541 (CORUM) [PMID 21573134].